# negative regulation of nervous system development

Organism: Mus musculus
Source: Gene Ontology annotations
Aspect: biological process
Evidence codes: ISS sequence or structural similarity

Any process that stops, prevents, or reduces the frequency, rate or extent of nervous system development, the origin and formation of nervous tissue.

Genes annotated directly (1):
- Elapor2 (endosome-lysosome associated apoptosis and autophagy regulator family member 2): involved in, ISS

Further genes annotated to more specific terms (169):
Ascl2 Ntm Kdm4a Ulk2 Trp53 Trak2 Bcl11a Efnb3 Rgma Cdkl3 Gpr37l1 Dynlt1b Trim46 Trpc6 Nkx6-2 Notch1 Ulk1 Cysltr2 Spart Syt4 Pcm1 Ptn Hdac6 Rest Lhx2
Slit1 Tert Sirt2 Mfn2 Daam2 Rtn4r Cdk5 Vax1 Nr1d1 Dlx1 Ppp3ca B2m Slit2 Rhoa Nr2e1 Dpysl5 Nfatc4 Mag Cers2 Bmp4 Cntf Rapgef2 Hes1 Bmp7 Mdga1
Arhgef2 Trim11 Wnt7a Nog Trpc5 Ptpn13 Ephb2 Nkx6-1 Adcyap1 Mbd1 Hes5 Pitx3 Bdnf Cdh1 Dab1 Negr1 Ski App Tlr2 Dlx2 Ldlr Dusp10 Gdpd2 Cbln1 Il1b
Ctdsp1 Sema6d Id4 Mecp2 Wnt7b Ctnna1 Kdm1a Epha7 Sema4f Lrp4 Syngap1 Wnt3 Ntrk3 Ctnnb1 Bmpr1a Pten Lingo1 Fgf13 Atf5 Rnf10 Dkk1 Draxin Actr3 Sema3f Tsc2
Mt3 Wnt3a Tlx2 Arhgap4 Gdi1 Sema3a Thy1 Psen1 Prtg Rufy3 Ywhah Mycn Map2 Cit Hmga2 Plxna3 Sox10 Sema6c Tspo Appl2 Ifrd1 Abcc8 Opcml Dll3 Clstn3
Brinp1 Tmem98 Cdkn2b Robo1 Ccr5 Dicer1 D130043K22Rik Gsk3b Lin28a Sema3g Wnt5a Sorl1 Nf1 Sema5a Rtn4 Drd3 Dip2b Trem2 Igdcc4 Ptk2 Gorasp1 F2 Fstl4 Mbp Cntfr
Hook3 Dnajb11 Rnf6 Sox11 Fgfr3 Cd24a Ryk Kctd11 Tnr Fas Idh2 Tgfb1 Atoh1 Ntn1 Id2 Id1 Ptprs Nrp1 Ccl11

Identifier: GO:0051961
Synonyms: down regulation of nervous system development; down-regulation of nervous system development; downregulation of nervous system development
Parent terms: is a negative regulation of developmental process; is a negative regulation of multicellular organismal process; is a regulation of nervous system development
Regulates: negatively regulates nervous system development
Child terms with annotated genes: negative regulation of neurogenesis (160); negative regulation of synapse assembly (15)
